GOBP_REGULATION_OF_MESENCHYMAL_TO_EPITHELIAL_TRANSITION_INVOLVED_IN_METANEPHROS_MORPHOGENESIS
Homo sapiens, MSigDB 2026.2.Hs, GO biological process

regulation of mesenchymal to epithelial transition involved in metanephros morphogenesis

Exact source: GO:0003339

Members (5):
LIF, PAX8, PAX2, GDNF, STAT1
